Relations of Homo sapiens GSTO2 in curated interaction databases, through Pathway Commons

GSTO2 interacts with C10orf88 (IntAct/BioGRID) [PMID 28514442, 33961781]; CNDP2 (BioGRID) [PMID 26344197]; CREBBP (BioGRID) [PMID 32238831]; EDRF1 (IntAct/BioGRID) [PMID 28514442, 33961781]; FKBP1A (BioGRID) [PMID 26344197]; GCA (IntAct/BioGRID) [PMID 32296183]; GPX4 (IntAct/BioGRID) [PMID 28514442]; GSTO1 (BioGRID) [PMID 33961781]; HINT1 (BioGRID) [PMID 26344197]; HOXC8 (IntAct/BioGRID) [PMID 32296183]; INCA1 (IntAct/BioGRID) [PMID 32296183]; KLHL10 (IntAct/BioGRID) [PMID 32296183]; LIN54 (BioGRID) [PMID 33961781]; NTAQ1 (IntAct/BioGRID) [PMID 32296183]; PFDN5 (IntAct/BioGRID) [PMID 32296183]; POLR1C (IntAct/BioGRID) [PMID 32296183]; PWWP3A (BioGRID) [PMID 25416956]; RBM12 (IntAct/BioGRID) [PMID 28514442, 33961781]; SAV1 (IntAct) [PMID 22570112]; SMARCC1 (IntAct/BioGRID) [PMID 32296183]; TAGLN2 (BioGRID) [PMID 26344197]; TFAP2A (IntAct/BioGRID) [PMID 25416956, 25910212, 31515488, 32296183]; TXN (BioGRID) [PMID 26344197]; WDR1 (BioGRID) [PMID 26344197].